Gene list: MP_ABNORMAL_SPERM_CAPACITATION
Species: Mus musculus
Database: MSigDB 2026.2.Mm, Mammalian Phenotype Ontology
Description: anomaly in the series of morphological and molecular maturational processes undergone by spermatozoa in the female genital tract that enable them to penetrate and fertilize an egg
Exact source: MP:0013286

Members (22):
Adcy10, Odf4, Cftr, Ube3a, Adcy3, Cabyr, Catsper4, Emc10, Smpd1, Kcnu1, Pkdrej, Atp1a4, Arrdc5, Slc22a14, Pcsk4, Slc26a8, Rnase9, Septin4, Tmprss12, Cst8, Fyn, Catsper3
